Organism: Homo sapiens
Source: GTRD 20.06 (part 2 of 2)
Method: at least one ChIP-seq meta-cluster of the factor in the promoter, -1000 to +100 bp from the transcription start site

Bound genes, continued:
SLC30A10 MOB3B ARAP1 RPS6KC1 FGD6 WBP1 ENSG00000260219 RXRB AHI1-DT OXA1L-DT PTPN14 ENSG00000267140 GTF3C5 ATP5PF ZNF383 TRIM52 GTPBP3 GNAI2 AC004477.2 HCG27 ENSG00000280351 HDAC9 Z82244.2 HOXD4 ACP7
ENSG00000253852 NRAV SNHG7 SYT12 XBP1 SOCS2 KLF13 MANSC1 BCR FREM2 ENSG00000262678 PRR11 ESRRA RAB27A MED19 PLEKHG3 PRKCG ENSG00000267147 ACADVL OCEL1 WRAP53 MYBPHL SMPD3 SPC25 NAA25
EOGT MAPK4 MRPL50 SENP6 TTC14 GLYATL1 THSD4 THEM4 MYL6B MIR7-3HG NTSR1 ATF6 RASGRP3 APOO CALU KLHL14 C21orf58 GPSM2 DNPEP CLPTM1L RAB21 FRMD4B FIGN MAP2K3 C10orf95
TP73 ENSG00000273340 CDC42EP1 RSRC1 MIR23A THRB GGN ERO1B ISM1 EDEM2 CENPF GOSR2 ENSG00000260572 CTTNBP2 TAF5L ENSG00000244649 ENSG00000270149 SMIM47 AC147067.1 DNAJC14 ARID3A AC012615.1 POLH AHRR ENSG00000241098
KDELR3 MT-TE ENSG00000166848 CASP8AP2 KANSL2 HIBADH ARHGAP4 RPS6KA4 APC PON1 GLS2 AL645608.2 SIAH2 ZNF200 CGB1 LRP8 RMP24 RBM42 FIS1 MFSD11 KLKP1 TBL2 HTR7P1 HTR1E COQ5
TSC2 ENSG00000279539 ZNF106 CPT1A PTGES3L-AARSD1 MIR129-2 HCFC2 HELZ2 PLEKHB2 C2orf78 LINC02987 PDE1B PEX11G AC008060.4 ZNF74 ENSG00000178636 PELI3 TSEN54 CABP1 ELANE AL589990.1 TRIB2 RANBP9 ADO ZNF594
NSMF NT5DC2 RAB3B TMEM161B-DT AC087521.3 ENSG00000257830 BRICD5 PAM16 ENSG00000229715 ENSG00000261348 PRKG2 WHRN PATZ1 GPX8 PLEKHG2 AL034428.1 C1orf232 MPP3 ESM1 SLC16A9 NETO2 AC134349.1 RNU1-6P TIMP1 MIR4665
TRIM35 ALOX5 PCGF3-AS1 ENSG00000245904 ADAMTS3 HAS3 ENSG00000218574 ZNF254 TRABD ZNF419 ENSG00000262304 PRDM6-AS1 CTSD KMT2D MANEA-DT STK4-DT MLF2 GTSE1-DT POLG STXBP4 INO80B-WBP1 HNRNPK HR PSMC6 CANX
ARHGEF7 CPT1C EEPD1 MRPS31 C16orf86 ARHGAP24 PARK7 FDFT1 MRPL1 EXOSC2 ROPN1L MICALL1 ALDH1A3 ENSG00000271853 TOR3A DOCK7 RRN3P1 HSD17B7 PHACTR2 STMND1 SNHG8 BICRAL ANKRD11 PTPRD AC127002.2
AL583810.1 AC005746.2 TGFBR2 BX323046.1 CUL1 GAS2L3 DDX46 WTAP TMEM263-DT BAZ2B RAB3D STRN3 ZC4H2 AURKAIP1 LRRC59 GNB5 ENSG00000276302 FSCN2 ENSG00000232608 ZNF580 LINC03235 ENSG00000236382 EIF2B4 FIGNL1 VGF
ENSG00000259171 ENO1P1 DBF4 EMSY MCHR1 ZNF134 PTPRE RUSC1-AS1 AC098484.2 UBALD1 PCNA SH2D7 NTHL1 KPNA1 TMEM184A SHCBP1 RPRD2 DOCK4 SLC17A2 GPR6 LAMA4 TMEM147 PTPRG SF3B5 LINC01654
SNHG19 ZNF750 RCAN2 RNU6ATAC32P CARMIL3 C2CD5 DCAF8-DT ZNF341-AS1 RAB11FIP4 BTF3L4 KAT14 BLTP3B-DT MAP4 XK MIR3677 AJ003147.1 SMAP2 HBP1 MTMR2 AC022509.3 LDHB NF1 LINC01359 LOC105369147 LOC112268270
FUT3 ECPAS LINGO1 RNMT ABL1 HINFP ZBTB11 DZIP1 TBC1D30 ENSG00000271741 PLCL1 ZNF391 RNASE11 TRDMT1 PNRC1 MAP1LC3B WDR7 PWWP3A GTF2IP12 MNAT1 ARG2 GSK3B-DT PIK3R4 ACYP2 BTG1
IPO9-AS1 TPCN1 ACKR2 GPRC5C PRORP RRM1 VAMP2 RN7SL402P SAMD4A TECPR2 AKIRIN2 RNU7-193P METTL21A C10orf95-AS1 APBB1 LINC02608 CHD3 POP4 LOC105369728 PDZD7 GLRX5 RPLP0P10 TMEM69 GTF3C4 G3BP1
ABHD13 LINC00466 ZNF565 AHCTF1 CDH2 IGF2BP2-AS1 PRKCH GXYLT1 LOC105370103 DGKG BCL11B SPRED3 SLC16A2 FUT8 FRMD4A TDRD12 NGRN PITHD1 NOL6 SURF1 MLLT3 WDPCP PRELID3A CKLF CRIP1
IFT81 ENSG00000274922 ZFAND3 CCNE1 COX11 UGCG DOCK5 CCER2 DEPDC4 TMEM222 EIF6 ZNF691-DT MYRF GRIK5 ZNF646 ENSG00000254779 WDFY3-AS2 AC027031.2 TMEM154 DESI2 AL645924.1 BCAR3 MARK3 ALG5 PIN4
NCK1-DT SAMD5 VAC14 LOC105379342 AC097358.2 ZNF564 MCTP1 STX8 PLA2G4A DHRS12 WNT8A CTBP2 LINC02166 ZDHHC4 PNP SLC10A7 RPS6KL1 LCN8 SRSF8 PROX1 CNTN4 MBD2 SLC14A2 KIF21A EPM2A
LOC124900192 SALL1 AC005256.1 RMP64 PPP6R2 ASB7 WSCD2 AC133550.3 WDR5B PLXDC1 DCXR ENSG00000235354 MRPL58 ENSG00000230612 TOR1B EHMT1 MICU2 TMEM263 SRSF11 TBC1D24 PALM2AKAP2 KBTBD4 MIF4GD-DT USP3 ERICH1
BATF3 AL691482.3 STIM1 MRPL38 MPPE1 TMEM33 UBE3C MGRN1 HAGH ZC3H10 KLHL28 RGL2 BMPR2 EMILIN2 RNF217 MIR96 ACVR1C RCL1 CIT ZYG11B AC012508.2 PRKCA TNPO2 EEF1AKMT2 TMCO2
DYRK4 LRP3 TLE3 ENSG00000200084 GPM6B ATXN1 SFSWAP DHRS1 EN2 PCOLCE DHX38 SLC19A2 ZFP1 RPL5 NUDT18 WDR82 GNA13 PRMT6 RNU6-8 SLC9A3-OT1 EPB41L3 AHCYL2 ENSG00000256717 C8orf48 RBM24
RGS5 PKP3 AC021678.2 CROCC SESN1 SH3GL1 IBA57-DT CYCS LINC01607 ADAMTS15 ZER1 CYTH1 NDUFS3 MATK VSNL1 SLC4A7 KCNAB1 GAPVD1 KCNIP2-AS1 KLC4 LTA4H PFDN1 CCNJ KLHL20 STX11
TRIP10 LRAT FBLIM1 ACADS DMPK ELOVL2 MTND6P4 CRYZL1 DOC2A PGAP4 ZNF277 KLF4 TBC1D10C IL6R VDR CPEB1 SLC38A6 DIAPH1 BRD10 AC020658.5 ZNF710 FABP5P3 EEF1A2 MYBBP1A GBX1
NANOS3 NUB1 DST ENSG00000215156 PCAT19 SDCCAG8 AGBL5 HINT1 GM2A ARFIP2 MZF1 ITGB8 AC090115.1 AC004854.2 BRD3 PLD3 TAT-AS1 SAMD12 ZNF26 TENM3 SKAP2 COL13A1 RPLP0 TMX2-CTNND1 HDAC10
C5AR1 LLGL2 MYO5A DNAJC5B CFAP90 EPB41L1 PALM3 PHGDH TNKS MAFG RPL36 ANKRD18B RPLP0P12 SLC39A14 DHPS CFAP68 CDIP1 ENSG00000238279 MCU ENSG00000226435 ENSG00000260742 BAHCC1 STIP1 RUSC2 TTC21B
MTX2 NSD2 TBL1XR1 ITGB3BP BACC1 NACC2 KLF2 ZNF280B GNB3 LGR5 AC064836.2 MED23 MIR1249 CFAP57 ENSG00000268173 ECE2 FBXW7 SLC16A3 ENSG00000258017 NKIRAS2 RING1 AGGF1 ENSG00000229473 ZDHHC24 USP2-AS1
TNS2 SF3A3 CTDSPL2 EVA1C RAB23 INKA2 ERCC6L SIN3A KBTBD2 FRAT1 TOM1L1 TLCD1 CTNNA1 SEC22B S100PBP ENSG00000267699 BAZ2A AGAP2-AS1 ARHGEF1 GRM2 CHN2 IMPA2 DNAJC19 MTRES1P1 TRMT61B
CGGBP1 MIR3663 DDX56 ETS2 ZNF704 TMEM151A PVR PSMD11 DEDD2 MAK16 SART3 RALGAPA2 EBF1 CPEB4 CFAP298 MAPKBP1 NUF2 HERC6 CDH22 NRDE2 CBY3 INAFM1 AC115102.1 PAXIP1 YY1AP1
LRRC28 DUSP18 SAMD8 TDG MAP7 DKKL1 TMCC1 AC008734.2 PTRH2 SH3D19 SNX13 INPP5J CXXC1 FRG1HP HPS6 PITPNM2 RTEL1 SEC61B CCAR1 FSD1 APLP2 ENSG00000283332 WDR11-DT PPP2R3B NIPAL3
ZNF568 ENSG00000269095 ATP5MC2 TIGD7 TEAD2 RPL13 ENSG00000279901 ADGRL2 FOS APMAP MMD2 PGF PABPC4 LIPT2-AS1 MVB12A C11orf68 BCL9L NUDT9 TSTD2 ENSG00000280138 ST6GALNAC6 TMEM51 ABHD12 ENSG00000272679 RIPOR2
ECI1 BIVM ZNF717 ETV5 ZNF248 DDR1 NRBP2 CPNE3 SLC24A4 ZNF747-DT AC128709.1 LOC124904686 LINC-PINT TNFRSF14 MBNL1-AS1 MAP2K5 ENSG00000158747 ENSG00000232065 AC020663.2 SLC9A1 HAUS1 HOXB-AS3 MTMR4 PRKAA1 ZBTB35
ENSG00000259738 PDIA4 PDK1 PEX14 ENSG00000215067 SETX CNOT2 TRARG1 NYAP1 SOD2 RBM33 RBAK-RBAKDN ENSG00000265888 KCNJ2 SRSF10 RRS1-DT RPL23AP79 JAKMIP1 APOBEC3C MDM2 RFK NOL4L ARTN SRA1 THOP1
SEPTIN3 GGA2 LMO7 ZCCHC14 TXNL1 CEACAM7 ENSG00000231162 CDO1 PARP3 DOP1B AC110285.5 ZNF19 ENSG00000251396 NRP2 PTGES3L TSTD1 ENSG00000251537 TNRC6B MINK1 MT1F SNCB PLEKHA8P1 THOC7 CIITA PTGS1
INHBA RN7SKP196 MXRA8 ENSG00000229259 TRMT2A ENSG00000264538 AC008764.7 COG5 GMPPB ENSG00000235586 SNAP25-AS1 AC008686.1 TLL2 SYT4 GMIP CX3CL1 TUBB4A VILL WNT9B CCDC74A NEPRO-AS1 AC025766.1 ANKRA2 MBLAC1 APOBEC3F
DDAH2 TCP1 HS3ST3A1 PMP22 POLR3GL CCDC163 ZFAS1 CXADR TBC1D12 USP11 SLC41A1 POLE SLC30A6 ST6GALNAC2 MATCAP1 PTGR1 MAPK11 TPRA1 ZNF649 PAQR3 MED31 HYPK LRRC1 MYO5C TRIM45
ENSG00000230005 CFL1 SAT1 RPS12 RNU6-564P ENSG00000224579 SCFD2 VTRNA1-2 AIFM3 CREM ENSG00000274836 VPS50 DACT3-AS1 FZD1 ZNF703 SCAI KRT8 AL645608.1 LINC01703 RALGAPA1 DYNC1H1 ZNF596 HOXB7 TMEM129 INKA2-AS1
PACSIN2 AL135960.1 GFOD1 ENSG00000224854 DNAI4 ENSG00000231082 ENSG00000229782 DIS3L-AS1 SGPP2 WDR87 DXO MDH1 STYX ENSG00000259522 CHST15 AC005342.1 KLK8 SAT1-DT CBX1 TMTC3 AC104564.4 OLA1 LCEP4 ENSG00000280354 ENSG00000105889
DPYSL3 TSPAN10 ZBTB37 SIGIRR FAM228B CDK5 FNDC3B DOLK ENSG00000224662 TJP1 IFI6 AC009831.1 SPSB1 PARAIL ZNF189 CEP290 SLAIN1 MYL12-AS1 PHAF1 ADSS1 STMN1 EXOC2 TXN HS3ST3B1 OSR1
EFCAB10 COL5A3 PTPN1 ARHGEF28 SIRT1 LOC124900430 PGAP1 AAR2 PCGF3 HEXA ENSG00000234076 LINC01126 MRPL16 LRRC8C SEMA6D COL14A1 LINC00240 ENSG00000281348 LOC124901405 RNF44 SBF1 GAREM1 CPNE5 USE1 DRC9
ENSG00000271949 SNX4 LOC124900256 PTGR2 SLC25A5-AS1 NSMCE1 PAX6 ENSG00000279140 APBA3 MTRES1 RAD18 DRC4 MIR3912 BICD1 CEBPG ZNF675 MIR6797 RNF170 TSSC4 GNAS-AS1 RNASEK-C17orf49 RPL12 PSEN1 ATP2A1-AS1 ZNF782
SLC25A35 DMRT3 TSPAN33 TMPRSS3 CCDC90B NDUFS2 PEG13 COMMD2 SMAD6 HSPE1-MOB4 NACAD OLIG2 ILRUN-AS1 ERLEC1 METTL2A ENSG00000279491 CDIPT AL162311.3 LIFR MRPS30 PIGBOS1 LINC01275 TCF12 SH3BP4 TLN2
AC068831.6 DNMT1 PXDC1 TMEM198 ENSG00000259753 PFKM CHD5 ENSG00000223825 ADRA2A DPP9 TMEM255A MAFF RTN4 GPI ZNF510 INTS3 DNAJC3 KRT18 ABHD18 RSU1 EPS8 AKAP8 HSP90B1 ZNF140 CYP2S1
LINC01572 EPRS1 TNS2-AS1 TARBP2 CCDC169 SENP1 UNC5B-AS1 RNU5E-9P AL161729.1 ASF1A PARD6A BRIP1 LRBA RARS1 PCDH19 TOR1A STAMBPL1 AC010654.1 RNU2-39P ENSG00000171570 ENSG00000253720 PFKP ZBTB41 GINS1 POLR3K
ARFGAP2 PRPF8 ATP6AP1 FCGRT CAMKMT SLFN13 GORAB-AS1 GAS5 LDAF1 GGCTP1 OTULIN-DT LINC02043 MIR4692 MIR3944 HAUS5 ZNF653 CDCA3 ERF RBM33-DT TMEM170A MAGI2 ITGA9 ENSG00000263963 ENSG00000259349 ZNF34
AKR1B15 ENSG00000236658 SYNGR1 LRP11 ENSG00000249673 GPR63 SLC41A2 ENSG00000274798 TPBG CSNK1A1 MIR422A PLK5 SQSTM1 MRPS30-DT ENSG00000258653 SEPTIN9 OGFRL1 USP30 ENSG00000228903 WDR17 TPGS1 ENSG00000250282 AC108134.2 LOC730098 STK26
RIN3 CCT6A ZC3H12A CUL5 SLC9D1 BORCS7 GRK6 LMNB1-DT HEXIM2 RBCK1 BCAM CEP135 SHISAL2B RANBP17 IRF6 SNX29P2 HLA-DMA MEAK7 IQANK1 METRN CAMK1 TLCD5 EMSY-DT DGAT1 PCBP2
MED26 SCARNA13 SNRPG STAT2 FAM169A LINC02210 ASIC1 E2F7 AL162595.2 S1PR2 SKA3 DUS2 CHTF18 ITGB3 ZNF48 LINC01852 AC010327.5 IGDCC4 ITFG2-AS1 CYREN VCPKMT MIR4281 BDH2 AC110285.4 NTMT1
TRAPPC4 DUSP16 MRPL36 ARID5B ZNF638 TMEM134 BCS1L TSPAN3 PYGO2 PSG4 SMIM19 AP000781.1 PAFAH1B2 DENND4C ENSG00000240429 ELL SCG5-AS1 ZNF541 C19orf53 SF3B1 MFN2 PRPF19 GPHRA INSYN2A ENSG00000250299
ST3GAL2 TCERG1 ZBTB21 RAD54L SLC25A5 PRKD3 TBC1D16 AC010325.2 SYNPO2L-AS1 ENSG00000227352 MIGA1 CYP2E1 ENSG00000263370 RAB26 TMEM175 LNCOC1 FCHO1 AL136376.1 FAM86C1P MZT1 MRAP2 SAC3D1 ENSG00000273066 HLA-F-AS1 SNORD59A
KDM7A ZNF540 ENSG00000258311 CPB2-AS1 DNAJB11 TRMT5 ENSG00000235237 RFWD3 TCEA2 ACSS2 AL161937.1 MXD3 UQCC6 PURPL TPMT WDR36 DDX23 HDHD5-AS1 CHD1 RNPEP MARCHF5 SLC7A2 ENSG00000231808 EIF4E1B DLX2
CNKSR3 FAM149B1 DHRS7 CELSR1 FBXO16 ECEL1 SPTLC2 SMARCC2 TXNDC11 SPRED2 ENSG00000216378 UBE2L6 RNASET2 PEX11A DNAJB4 MIR6508 ITPR1 FBXO47 TGFB1I1 KMT2B USP53 NFKB2 PKM DPEP1 ENSG00000275589
TRMT1 ALKBH4 HOOK3 TMEM167B-DT KATNIP ENSG00000235910 CC2D2B SRRM2 PCK2 ENSG00000234967 ZNF273 TBP ENSG00000252139 TIMMDC1 SERPINE2 ZNF827 ISL2 SEMA3C TSSK3 PLEKHH1 CHEK1 ZFTRAF1 ADAMTS19 BBS2 ENSG00000275038
RASAL2 ZNFX1 LPCAT2 GRPEL1 NTRK2 UBXN2A ENSG00000269151 ENSG00000269514 MORN2 EXTL2 H2AC6 LINC02506 TOMM20 CCNDBP1 MAP3K12 PMS2CL PITX1 RAB3A KIFC1 PPFIA3 JSRP1 TGS1 GEN1 AC008443.4 PHOSPHO1
SACK1G ENSG00000260608 TSTD3 JMJD7 CSAD GRAMD1B NFKBIL1 SLC29A2 FGF11 ENSG00000275645 SNORD12C RPL22 EHBP1-AS1 LCOR OGA IL13RA1 ZNF587 CORO1A TXNRD2 AFTPH ZBED4 PDE8A PAQR4 ZNF449 ZNF470-DT
ZNF354B CCDC167 ZNF680 COPS4 NOXO1 SCO2 ZNF253 ABHD17B SRGAP2 IK SNAP23 RAB33B-AS1 PLD2 ENSG00000231294 NCAPH AFG3L2 ENSG00000256861 PRIM1 SEZ6L2 ENSG00000262879 KHSRP SLC27A1 GALT SOS1 ENSG00000256825
C1orf159 USF1 RNASEK ENSG00000254854 AC005736.2 CDC34 MIR4487 MEGF11 XYLB ENSG00000259060 H2AC13 WFDC3 AIFM1 ENSG00000234678 SYNE2 FAM124A CHCHD3 IMP4 HPSE ENSG00000244513 CARD8-AS1 OASL2P RETREG3 INTS1 AC120024.1
SCAMP4 POLB TACR1 KDM8 PLEKHG5 EFHD1 MYL12A PLA2G7 GPATCH4 UBE2Q2P1 LRP1B OTUD7B LINC03065 BPTF LOC124900275 CACNB4 TFRC ITPR1-DT VPS9D1 ABCA7 CHD9 HCG11 AC124784.1 ARSG AP000757.2
BRPF1 ENSG00000261067 PFAS SGMS1 ADAP2 H2BC4 SUOX EXD1 MBNL1 LYSMD2 RASSF6 FAIM2 FKBP7 RNU6-363P INHBB PCNX3 NEK7 AFG1L CSNK1G1 ADRM1 ZNF223 PCTP ENSG00000267335 EXOC3 AP004609.1
ELOVL2-AS1 MIR1203 COG8 UTRN ITGAL ENSG00000257052 CYB5D1 PSMB6 PDE4D MIX23 FHIP1B RELA MTHFD2 ENSG00000261886 ENSG00000259867 ZNF14 MIR7-3 DEGS1 MYO1D CAPNS1 FGFR1 MIR3621 TOP3B AL512625.2 BCKDK
LIMA1 HSPA8 TM9SF2 RNF207 KPNA2 ENSG00000246451 PIGL DHFR2 SET ZNF230-DT ZC3H18 SERTAD4 CD101 GFRA2 FGFR2 AC002401.1 ESYT1 ANKZF1 ABRAXAS1 CARHSP1 DCUN1D4 NEK8 AL353708.3 AEBP1 PLCD1
BSX ENSG00000275693 DPY19L4 RREB1 ZNF75D RTKN2 BCAS3 ENSG00000262633 AC092720.1 CNPY4 FBXO42 PTPRK PSORS1C2 UNC5B ALOX12P2 COA7 TNC HIP1R PDCD6 ATAD2B FZD5 UEVLD PLEKHO1 H2AC4 LUC7L3
GK5 ENSG00000279048 FGFR4 FAR2 AC015936.2 ZNF569 PGAM1P5 ADAM19 EIF4EBP1 PDE6D CIMIP2A CCDC14 ZFYVE16 ARID4A SAFB2 LRIG2 CHCHD2 TMEM50B IMMP1L UBE4B ENGASE FARP1 WDR54 RCOR3 SEPTIN4-AS1
C10orf88 RBPMS-AS1 RBM28 ETV6 BST2 PLCD3 ASTE1 ENSG00000213297 DTWD1 KIF1A PCED1A SHPRH MIR4478 GPC6 GPHN RNVU1-2 FAM162A RNF139 ENSG00000268784 CCSAP ALDH1L1 CREB3L4 AC073311.1 MED24 TTC39A
ENSG00000233672 EIF3K RIC8B CTBS SIRT5 CDKN1C KANK4 URI1 BDKRB2 DDX21 TDRKH TTF2 AIF1L LOC105376805 EPCAM USP12 MISP3 AGO3 KIF3A HYI-AS1 ERBB3 RAD51B LASP1 CST3 DPAGT1
FZD6 CLEC2L ANO6 VPS37D TP53TG1 ENSG00000272933 WDR24 VEPH1 KCTD12 RFC3 RGS14 KMT2C FBXL5 PYROXD1 KPNA4 ARVCF PITPNM1 NLRP1 FKBP15 ENSG00000217801 SKP2 TEFM AC010761.2 ART5 RNY1
AC100835.1 COPS7B MST1 FAM32A ORMDL2 IFFO2 LDHA ENSG00000283269 PKD2 PET117 AMACR ENSG00000213386 MAFB DRAP1 AC009336.2 CNTNAP3 AC005828.3 AP000350.5 AP000769.2 NUTF2 POU2F2 SCG3 DMAP1 TTC19 ZNF282
AGBL3 SYT2 RPL38 SNORD42B MIR183 ALG10 ENC1 WIPF3 MID2 PITX2 ELF1 HSPD1 ALKBH5 ENSG00000263934 PTPN4 MIR449C FBXO38 NUGGC RPAP1 ZNF37BP MAGI2-AS3 KDM2B CHRNA10 TSEN15 ENSG00000176933
LPXN GIHCG EDF1 AFAP1L1 TRAPPC13 MLST8 VPS16 AKIP1 NCS1 ZNF3 KNSTRN ARHGAP26 WDR73 CMIP ANXA4 ENSG00000279086 WAPL-DT MRPL24 TRIM37 PCDH7 FIBIN SP9 CASP7 AC004908.2 LPP
GABBR2 ZFAND2B PDX1 TDH OSBPL10 SPECC1 ENSG00000164616 NDC1 NME7 ZFX AP3M1 PPP1R12A-AS1 TOE1 CARMIL2 VPS13B-DT MIR22HG TUBA1B NEUROD2 KRT80 CORO6 ENSG00000230641 STAU2 PRXL2B TXNDC15 RASL11A
PLEKHF1 TTC24 CENPL TMEM165 CCDC88A SHOX2 KLHL12 MAP7-AS1 AC026740.1 PTGES3 NCSTN SF3A3P1 ZNF384 TMEM132B MAMSTR TLX1 SOX13 PYDC1 TFAM SLC18B1 MEN1 LGI3 SPRY4 TM9SF1 CAPN14
ENSG00000250770 DDX54 TEX10 ELF2 DDX52 FZD9 NEURL1 DIMT1 FAM117A SMO PTPN6 SEL1L FXYD5 KCTD8 ENSG00000237637 NEO1 AC087239.1 CHID1 SAMD11 LOC124903670 FAM47E DDB2 ZNF674 DMRT1 CLIC4
AHNAK HINT2 UTP11 CITED2 SCARB2 ENSG00000227722 CDKL2 AC091271.1 CYC1 ENSG00000228265 AL162386.2 AC068724.1 ZNF451 GUCY1B1 ENSG00000261595 AGFG2 ZNF843 RPA1 OTUD6B-AS1 DDX55 AL133387.1 SLC30A6-DT OGG1 SMYD2 PRTFDC1
EEF2K MRPS28 ZNF85 CCDC47 RPS20 BAX PDZD8 DRG2 CCR10 MIF4GD EXOC7 RGL3 NPTXR AC016773.1 CREBBP ENSG00000278982 ZNF362 NCAM1 HMGCR ERICH5 SOX2-OT C12orf43 BCAT2 RAP1A NAP1L1
ENSG00000261717 PMEL PLPPR1 SNORD1B SATB2 ZSCAN29 GAN IPO13 GPATCH3 AC142472.1 MAGED1 CDH16 ADH5 KCTD2 UQCRH ENSG00000278872 ZNF142 PTCD1 PREPL HDAC2 ENSG00000176700 TMEM9 ZNF784 JUNB NQO2
ENSG00000269307 CLK2 SEPTIN7 SMUG1 ERCC8 FSIP1 MEIS3 ALDH3A2 C19orf12 TMEM42 OXA1L LRWD1 PNKP AC006213.2 AGAP3 LRRC36 DLEC1 AP001972.2 LINC01562 ENSG00000212127 ENSG00000262920 MRPL34 OVCA2 RNF227 UBE2D2
HAPLN2 TINF2 ZNF879 KIF11 PLK1 DMAC2 CACNB2 CAMK2D ENSG00000266929 CROCCP2 UBP1 TTYH2 TYW1B NR2F6 PSMG4 ANKRD16 PPP1R14A FANCE CASTOR3P KPNB1-DT ZNF554 ENSG00000267519 FAM117B FHL2 ISLR2
MT-TA USP40 AC069213.1 NFKB1 SPG21 PDCD6IPP2 ENSG00000154874 TMA16 ZNF324 ENSG00000266969 SIPA1L3 DACT3 AC012485.1 IMPG1 SEC13 ZNF573 ENSG00000280987 ANAPC10 USP39 DLG4 FAM86GP CDK10 CASKIN1 IAH1 MVP
COASY CORO1C PBX1 AC009403.2 ENSG00000273432 EOLA1-DT ZNF597 GSX2 SLC66A2 CCDC169-SOHLH2 AC078802.1 PSD MIB1 CCDC38 TTC9C CBR3-AS1 BTRC CHD2 ZNF549 ARMC9 RPL27A ZNF583 BBC3 RPL10P15 CAPN5
TIGD2 RCAN1 TTC7B RAD1 ENSG00000259459 DNAJC10 FKBPL ECE1 GCH1 PDE2A TRIB1 ENSG00000234699 IRS2 MAP2K2 GULP1 ZNF581 ALKBH2 ENSG00000283208 KIF5C FCRLA HOTAIR DMGDH NDUFAF2 MRPL18 PFDN5
DUS4L TADA2B DCTN4 HES1 NDUFV2 ATG14 RBSN LOC105371062 CYB5D2 PIK3C2A ANKRD19P RESF1 CSNK1G3 HMGXB4 AC007405.3 AC079031.2 YRDC AC012150.1 GFAP RNPEPL1 R3HCC1L ZNF232 MIMS1 ENSG00000267334 SKI
VPS33B-DT SNUPN ENSG00000159712 ENSG00000281010 ENSG00000250666 PANK2 RPA2 HSD11B1L SAV1 H4C5 MIR4453HG KIF5A RAB5IF ZNF226 SMAD1 ENSG00000124224 ENSG00000137843 PLIN5 SPINK4 FAHD1 NHSL1 IRF2 ENSG00000248925 ASPHD1 PROSER3
NEMP1 ENSG00000259843 PLAAT1 ADARB1 CCND1 DHX57 TMEM248 METTL13 OPA1 CLN3 AFF4 ENSG00000230021 LAPTM4A ERN2 ABCA15P MIR4733 SLC11A2 CHMP4B ZBTB17 PMS2P4 TFCP2L1 KIAA1549 ASS1 ZNF224 CARMIL1
TMEM192 PISD FNIP2 ESPL1 MIR615 UBE2Q2 AC011497.1 AC138207.4 SLC25A10 ENSG00000223478 TAF12 SNORA74D ENSG00000242154 MARCHF8 IBA57 AC012363.1 GCNT1 AL392046.1 SMAD3 PALLD AC114956.3 CHD4 ENSG00000231920 AC096536.2 KDM2A
VPS26C KHDC4 CTC1 SLC49A4 POU3F2 PXMP2 H3C9P CAV1 ANG ENSG00000259380 AP1AR GUCY1A1 PLAUR WDR38 CFAP58-DT PBDC1 DNAJC4 TAOK2 LINC00620 ZNF112 BTK EYA3 UQCC3 POLA1 TSPAN4
DDX60L MYCL FAM110A NUP188 ENSG00000228839 RANGRF SMU1 ANKRD13C-DT RMC1 NKX2-1 ENSG00000228174 THAP10 COPA NCBP1 USP22 LYPD5 NOL7 SMIM1 MTERF2 SEPTIN1 POLR2H IGFL4 NFIC AKAP12 WNT10B
MT-TT KIAA0408 ENSG00000234789 FASTKD5 ENSG00000271040 TACC3 NEDD8-MDP1 JMJD1C SLC1A6 HSPB1 AC113189.3 DDHD1-DT GRAMD4 SYPL2 TAF11 PROCA1 NBPF1 ABR FALEC MACO1 LAMTOR4 CDC42BPB ENSG00000274430 ENSG00000260519 ENSG00000245552
LINC01235 DYNC1LI1 LIN7B MADD-AS1 PDK4 ERI2 CDC20 TMEM191A FNDC5 FBXW11 TAF4B SCAF11 POLR1H OTUD6B MIR1284 AC025287.2 NME4 NEK11 CDC14A FNBP1 KAT7 MDC1 BCAN-AS2 LIG4 SWI5
LMO4 LINC00933 HACE1 ARL16 ZNF302 TXNDC12 ANKRD10 RBAKDN EMX2OS RUNDC3A AVPI1 ADAP1 RANGAP1 PUM1 DIS3L RTN4R STX16-NPEPL1 PCCA ENSG00000204060 AC007686.3 AKIRIN1 TMEM78 USP47 MECOM SLC25A40
INTS12 BLOC1S2 TIPE3 SNCG ENSG00000228791 CCDC88C-DT DNAJC6 ENSG00000280571 Z93930.2 NXT1 RHOF TASOR2 STPG1 VIM FNDC1-AS1 RPL15 AC127024.2 FAF2 ENSG00000238141 PDXK EIF3B ADRB1 PNPLA1 PRPSAP2 GSTO1
ENSG00000260729 CUX2 GABARAPL1 ENSG00000259280 NOVA1-DT CDS2 PTPRD-AS1 SMC6 RYR1 IFNAR1 LSM14A MAD2L1BP LOC124901355 ENSG00000272146 EML2 KCNB2 ENSG00000253135 ADGRL1-AS1 NOC2L POU2F3 ZNF793-AS1 FAM169BP CYBRD1 RPL37 CIART
AC004241.4 DCAF8 APBB2 ECT2 KDM7A-DT SERPINB6 CCDC88C BEND3 ARHGAP44 EEF2 BRD2 ZNF385A CEP250 CERS1 MRPL40 ENSG00000273472 ZMYND11 AP1S3 MEF2C-AS1 LMNB1 PAX3 ENSG00000279036 LBX1-AS1 PJA2 AL732314.6
PHACTR4 TUBG1 SOX7 ZNF213 SYCE1L SCP2 CCNO PEX39 RNA5SP283 ENSG00000225302 ONECUT2 SNAP47 WARS2 MIDN EMX2 HOXB8 DBT ENSG00000259687 TAL1 CCNC EVL RAD9B LUCAT1 ENSG00000250391 AL357127.1
ENSG00000278905 FRAS1 TLCD4 TDH-AS1 RNU6-1152P COMMD7 AP001412.1 DENND2C VPS35L KANSL3 TSC22D1-AS1 ATP6AP2 TMEM253 SPPL2B CA14 VARS2 TMTC4 ADGRL1 DGKA MAPKAPK3 SPTBN1 CHAC1 ENSG00000215158 DEF8 CALB2
TRIM28 XPO1 MKI67 DHX40 LINC00868 OPHN1 BANP SRRM5 ENSG00000255104 MBIP UBE2J2 PML GJC1 FRMD3 GFER UBXN11 ZNF91 ANO7 ENSG00000257411 SPRY2 AC091045.1 KDM5C SULT1C2 EYA1 RABIF
PSMA6 CLIP1 CCDC92 CRLF3 TUFM ARRDC1-AS1 SGTA OTX1 PLSCR3 POLR2LP1 SRRM1 SOX12 ENSG00000215154 TTC39C AL121985.1 CITED1 CCDC134 EIF2S2 ENSG00000235415 ABITRAM SDHC ZNF503-AS2 LLGL1 ENSG00000235501 SLC2A13
SLC44A1 SEC31B NPAS3 LOC124903629 MEF2D ENSG00000250159 ENSG00000270067 PLEKHH3 AC090587.2 GALNT11 MCC CXorf58 DIPK1B ZMAT3 ZC3H13 ACTN3 TAGLN SGK1 AL358472.3 DMWD MISFA CCZ1 STMN3 PHKG2 CELF2-AS2
PCDHGB5 DCAF13 SASH1 ENSG00000251131 GLI3 SIPA1L1 AMOTL1 AC008738.1 ENSG00000280216 TNN SLFN5 COA6-AS1 HMGN1 TRPM3 RPL32P1 KBTBD6-DT GSK3B AC015802.4 EHD3 AP003774.1 INSIG1 JRK MYO9B PRKCD ST3GAL6
AC104564.2 AC091153.4 SNORD52 LINC03011 SREBF1 FBXL14 SCLT1 MALT1 PRKAB1 BCO1 SLC39A1 SYTL3 PRC1 SIAH1 EPN2 RNF128 AC017048.2 PARN NAA60 RGS6 LINC00839 PKD2L2 ALKBH3-AS1 PARP2 MIA3
CGB7 RNF43 UBR5 HOOK2 NEBL FRMD5 UMPS WDR26 NELL2 DLGAP5 AL138831.2 AC040170.1 AC097639.1 AMN1 KMT5A PJVK HSPBAP1 NXPH3 HS3ST2 HMGA2-AS1 TDP2 MTERF4 KLF2-DT SARNP SLC2A5
ELP4 MUTYH GPR19 ZFHX4 CPTP SULT1A1 WIPI2 ZFHX3 TMEM101 PPAN ACOX1 NOL4L-AS1 SCD GALNT13 GNB4 SMARCD2 GMCL1 STARD6 EPB41 AC132872.1 SIL1 LINC03143 GDPD5 RETSAT ENSG00000176654
BARX2 CDC42BPG TEN1-CDK3 MIR4520-2 ENSG00000273596 CHDH RXFP4 DDX31 VSTM4 CEP131 PPFIA4 YIPF3 PSMC5 RER1 INKA1 ENSG00000241211 MIRLET7I SEC62 STOX2 STING1 TBC1D2 TP53TG5 HNRNPAB C4orf33 ENSG00000258633
GTF3C3 DPP7 HPS1 SLFNL1 ILK SYF2 VMP1 ENSG00000267477 ZNF609 COL2A1 MTF2 RPAP2 MRPL54 MED22 NDUFC1 MSTO1 MRPL57 RPRD1B ZKSCAN8 PRPF31 BLM BRWD1 LOC101929073 RPS6KA2 ZNF570
AC011484.1 MALAT1 SH3RF3 H2AC25 PPP1R12B SYAP1 SPICE1 RGS10 SERPINI1 AL139286.2 RCAN3 RANBP2 EIF3F VEZT ISL1-DT ZNF423 CPSF4 EXTL3-AS1 PPCDC FPGS ANXA2R-AS1 KDR TPI1 SRSF5 CARM1
ENSG00000244573 SGCE ENSG00000220378 CSTF3 AL672277.1 ENSG00000227589 SLF1 GALK1 XRN2 ENSG00000263212 TMEM9B MAN2A1 YWHAZ RAVER1 ABCC1 CTSH PEX13 ERC2 MTMR9 ZNF331 MTA3 MIR196A2 SLC6A9 CRTC3 LRRN2
DOK4 ENSG00000229086 PBK HBS1L HOXC6 GRAMD2B TLK1 CCDC3 EIF1AX RGMB AC005841.1 AL157904.1 EBNA1BP2 LOC115308161 SORD WDR86 RIN1 LEPROT CNN3 EGR2 RTF1 DRC8 GBE1 ALG2 ANKRD13B
AC124067.1 SLC2A1 NECTIN1 KIAA0825 RAD54B LOC100287808 ENSG00000279977 RPL24 ESRP2 VAV2 SLC16A11 ENSG00000267001 LCORL ENSG00000226386 APP-DT ACAP3 NIP7 ENSG00000261832 ITIH4 MYL6B-AS1 SCAMP2 UCHL1 BCL3 SLC2A4 C17orf75
FBXO31 CDC42BPA MIR5188 CYP24A1 ENSG00000250644 ENSG00000186076 RBPJ ENSG00000215905 GATA6-AS1 SRSF2 LAMP1 ALDH18A1 ZNF420 MRPS12 ATG16L1 ENSG00000249494 TRAPPC3 RN7SL555P TNS1 POGLUT2 CRYBG1 CHSY1 MILIP KRT16P3 MDN1
PAPOLA SPAG1 ENSG00000271064 SPNS2 MIR3188 SNHG12 TPM4 FHOD3 SERINC4 ADAMTS18 EIF5 ELAC1 DENND2A PPP3CC ENSG00000269145 OSTM1 LIMD2 TRAF4 LHX2 ZYG11A ENSG00000234690 AC008569.1 TRIM4 MYL11 MSRB2
CSRP1-AS1 MYCBP2-AS1 ENSG00000004866 TRAPPC8 STIL TBCC SERF2 GPRC5A P2RY1 USP2 UST MIR4638 FBXO27 DGLUCY AP001267.2 GTF2H4 NR3C1 RN7SL521P ENSG00000267751 TRIP4 GABPA CASTOR1 LIMS2 ZNF10 TRIB3
SVOP VWA8-AS1 LINC01411 AL023806.1 RNF213-AS1 SERGEF Z99572.1 ACACA NIF3L1 CTR9 ZNF557 STAT4 AC025752.1 ENPP3 INTS5 AC116021.1 TFPT ADIPOR1 DBIL5P CORO2A ENSG00000260282 MAPK10 CHRNA3 AC104836.1 ENSG00000204709
PIK3R1 ARHGEF3 WAC FAM174C COMMD3-BMI1 TUBGCP6 PTCH1 DNAAF4 ARID5A CACNB3 ULK3 MED21 ANKRD54 HOXA6 PIGO PEX12 LINS1 SEMA6A BMS1 CLTC PASK COL4A6 ID2-AS1 FAT1 BCL2L11
TRIO ENSG00000266013 RPL6P13 AC068580.1 SMYD4 VPS4B PTPN13 CARD8 WBP4 MAP3K3 KIAA1143 ENSG00000229273 VAMP1 DNAJC2 INTS11 DNAJC25-GNG10 MYH7B TTC23L-AS1 MT-TC MRPS23 DIP2C ABCF3 PLA2G4C MIER1 ATG7
LINC00857 ACOT13 AL122125.1 AC078929.1 PRR4 ENSG00000263460 SCAMP1 REPS1 LETM1 AL592494.2 NKIRAS1 ENSG00000234569 SLC16A6 CLSTN2 AHI1 SLC35F6 KLHL17 NDUFS7 POLR2J4 TRIM23 CSTF2 CSF1 ENSG00000233825 C5orf22 ANKRD13C
APOLD1 ARFGAP1 SORT1 LRCH4 B4GALT6 TMEM169 VAMP4 ENSG00000225173 LOC100288637 COX7A2 C18orf54 CCDC88B AC103591.3 NDUFV1 MXRA7 NUDCD3 RBBP8 CPNE2 TTC12-DT WIPI1 PLEKHA1 S1PR5 CD2BP2 ST7-OT4 SPX
NDEL1 ZNF787 REPIN1 AC021683.1 LINC01623 HLA-G AP000911.1 MAN1B1-DT USP46 ENSG00000158169 CFAP61 CEBPA ACTN1 ENSG00000237601 ENSG00000263917 ENSG00000230555 KAZALD1 KLC2 VPS45 AP001178.1 SYMPK ALDH16A1 ENSG00000228667 AC005837.4 TMED3
PTPRF FAAH HIF1AN RDX MTHFD1L SMAD7 ZNF93 ZNF491 DDHD1 THOC6 VPS11 TSR3 CDCA7L MUS81 GPN3 Vault AL162713.1 SLC35C1 CD68 GGCT ZNF607 DCAKD HOXD11 AAK1 ENSG00000226564
GRIP1 ENSG00000223813 SH2B1 HOXC13 PYGB PAX9 PRDM12 S100A1 SSBP2 EIF4G2 LONP2 ROCK1 DPP3 EXOC8 HCFC1-AS1 CBX3 C1orf21-DT ZFP30 SRRT FGD4 PALM ZBTB14 APLP1 TMEM60 BSDC1
ANKRD34B KMT2E KCTD15 STEAP1 MAP3K5 IFT46 ATAD2 HSP90AB1 CCDC117 TPGS2 QRICH1 EN2-DT ENSG00000235214 CNPY2 ZNF503 TNRC18 EIF4G1 AC093152.1 ATP2A1 WDR37 VPS29 CTNS ENSG00000226133 PITPNC1 MYPOP
FAM135A SLC35E2B ENSG00000235361 MT-ND4 APOE ENSG00000177738 TCF7L1 PAFAH1B3 ADGRG1 EEIG1 TMED2 PRPH ZNF266 ENSG00000216775 FBXO44 DORIP1 EIF2AK4 VPS72 UPF3B ENSG00000254929 MCF2L2P1 SAXO3 MTUS1-DT ANKLE2 PRIMA1
ENSG00000223734 SNRNP25 ZBTB40 LINC01730 KLHDC3 GALK2 DAGLB MRTFB TRIAP1 ENSG00000259595 HEATR5A-DT MT-ND6 STX1A PTPRU

Factor: ZBTB6 (zinc finger and BTB domain containing 6)
